Organism: Macaca mulatta
Source: Gene Ontology annotations
Aspect: biological process
Evidence codes: IBA biological aspect of ancestor; IEA electronic annotation

Genes annotated directly (2):
- DAO (D-amino acid oxidase): involved in, IEA
- SRR (serine racemase): involved in, IBA; IEA

GO term: D-serine biosynthetic process
The chemical reactions and pathways resulting in the formation of D-serine, the D-enantiomer of serine, i.e. (2R)-2-amino-3-hydroxypropanoic acid. D-serine is often formed by racemization of L-serine.
Identifier: GO:0070179
Synonyms: D-serine anabolism; D-serine biosynthesis; D-serine formation; D-serine synthesis
Parent terms: is a amino acid biosynthetic process; is a non-proteinogenic amino acid biosynthetic process
